GO0004222 metalloendopeptidase activity
Mus musculus, miEAA, miRWalk GO mature

microRNAs (29):
mmu-let-7b-5p, mmu-miR-124-3p, mmu-mir-132, mmu-miR-132-3p, mmu-miR-136-5p, mmu-miR-149-5p, mmu-miR-15a-5p, mmu-miR-17-5p, mmu-miR-181a-5p, mmu-miR-19b-3p, mmu-miR-204-5p, mmu-miR-212-3p, mmu-miR-24-3p, mmu-miR-26a-5p, mmu-miR-297a-5p, mmu-miR-29b-3p, mmu-miR-29c-3p, mmu-miR-301b-3p, mmu-miR-30e-5p, mmu-miR-320-3p, mmu-miR-324-3p, mmu-miR-340-5p, mmu-miR-34b-5p, mmu-miR-362-5p, mmu-miR-425-5p,
mmu-miR-541-5p, mmu-miR-758-3p, mmu-miR-7b-5p, mmu-miR-9-5p
